GO term: oxidoreductase activity, acting on NAD(P)H, oxygen as acceptor
Species: Mus musculus
Database: Gene Ontology annotations
Description: Catalysis of an oxidation-reduction (redox) reaction in which NADH or NADPH acts as a hydrogen or electron donor and reduces an oxygen molecule.
Identifier: GO:0050664
Parent terms: is a oxidoreductase activity, acting on NAD(P)H
Child terms with annotated genes: NAD(P)H oxidase H2O2-forming activity (16); superoxide-generating NAD(P)H oxidase activity (10)
Aspect: molecular function
Evidence codes: ISO sequence orthology

Genes annotated directly (1):
- Nox4 (NADPH oxidase 4): enables, ISO

Further genes annotated to more specific terms (19):
- Aifm1 (apoptosis-inducing factor, mitochondrion-associated 1)
- Cyb5r4 (cytochrome b5 reductase 4)
- Cyba (cytochrome b-245, alpha polypeptide)
- Cybb (cytochrome b-245, beta polypeptide)
- Duox1 (dual oxidase 1)
- Duox2 (dual oxidase 2)
- Fmo13 (flavin containing monooxygenase 13)
- Fmo5 (flavin containing monooxygenase 5)
- Fmo9 (flavin containing monooxygenase 9)
- Kmo (kynurenine 3-monooxygenase)
- Mical1 (microtubule associated monooxygenase, calponin and LIM domain containing 1)
- Mical2 (microtubule associated monooxygenase, calponin and LIM domain containing 2)
- Ncf1 (neutrophil cytosolic factor 1)
- Ncf2 (neutrophil cytosolic factor 2)
- Nos3 (nitric oxide synthase 3, endothelial cell)
- Nox1 (NADPH oxidase 1)
- Nox3 (NADPH oxidase 3)
- Pyroxd1 (pyridine nucleotide-disulphide oxidoreductase domain 1)
- Txnrd1 (thioredoxin reductase 1)
